Organism: Homo sapiens
Source: Enrichr
Each entry lists genes annotated to a Gene Ontology cellular component.

ARHGAP1, CLTCL1, KDR, NRP1, PTPN1 (Sorting Endosome (GO:0097443))
CLU, MAPT, NEFH, NEFM, PICALM (Neurofibrillary Tangle (GO:0097418))
COL11A1, COL11A2, COL2A1, COL5A1, COL5A2 (Collagen Type XI Trimer (GO:0005592))
ARFGEF2, NLGN2, NLGN3, NLGN4X, NLGN4Y, SLC4A8 (Symmetric Synapse (GO:0032280))
GRIK1, GRIK2, GRIK3, GRIK4, GRIK5 (Kainate Selective Glutamate Receptor Complex (GO:0032983))
AKT1S1, LARP1, MLST8, MTOR, RPTOR, TTI1 (TORC1 Complex (GO:0031931))
ACAN, BCAN, HAPLN1, HAPLN2, HAPLN3, HAPLN4, NCAN, VCAN (Perineuronal Net (GO:0072534))
KAT8, MSL1, MSL2, MSL3, MSL3B (MSL Complex (GO:0072487))
GEMIN2, GEMIN6, GEMIN7, HABP4, NPAT, SMN1, ZPR1 (Gemini of Cajal Bodies (GO:0097504))
CNGA1, CNGA2, CNGA3, CNGA4, CNGB1, CNGB3 (Intracellular Cyclic Nucleotide Activated Cation Channel Complex (GO:0017071))
CAMSAP3, JUP, KIFC3, NECTIN2, PLEKHA7, SORBS1, VCL (Zonula Adherens (GO:0005915))
LSM10, LSM11, SNRPB, SNRPD3, SNRPE, SNRPF, SNRPG (U7 snRNP (GO:0005683))
CTSB, CTSK, CTSL, CTSS, LGMN (Endolysosome Lumen (GO:0036021))
ATP6AP2, ATP6V0A1, ATP6V0B, ATP6V0C, ATP6V0D1, ATP6V0E1, ATP6V0E2, RNASEK (Vacuolar Proton-Transporting V-type ATPase, V0 Domain (GO:0000220))
ATP6AP1, ATP6V0C, ATP6V0D1, ATP6V1A, ATP6V1D, ATP6V1E1, SPAAR (Lysosomal Proton-Transporting V-type ATPase Complex (GO:0046611))
DES, MYBPC3, MYL2, TNNI3, TNNT2 (Cardiac Myofibril (GO:0097512))
CUZD1, DMBT1, GP2, SLC30A2, TMED10, TMED2, VAMP2 (Zymogen Granule (GO:0042588))
CUZD1, DMBT1, GP2, SLC30A2, TMED10, TMED2, VAMP2 (Zymogen Granule Membrane (GO:0042589))
ATP6AP2, ATP6V0A1, ATP6V0B, ATP6V0C, ATP6V0D1, ATP6V0E1, ATP6V0E2, RNASEK (Proton-transporting V-type ATPase, V0 Domain (GO:0033179))
ARIH1, FBXO7, GPX1, LRRK2, PINK1, PRKN, SNCA, WSB1 (Lewy Body (GO:0097413))
APOO, APOOL, CHCHD10, CHCHD3, CHCHD6, IMMT, MICOS10, MICOS13 (MICOS Complex (GO:0061617))
GNLY, HGS, LTF, MPO, PGLYRP1 (Phagocytic Vesicle Lumen (GO:0097013))

Collection: GO Cellular Component 2026
